Organism: Homo sapiens
Source: Rat Genome Database disease ontology annotations
Evidence codes: IAGP association of genotype and phenotype; IDA direct assay; IEP expression pattern; IGI genetic interaction; IMP mutant phenotype; ISO sequence orthology

Genes annotated directly (21):
- ANGPT1 (angiopoietin 1): IEP PMID:17295646
- ANGPT2 (angiopoietin 2): IEP PMID:17295646
- ARID1A (AT-rich interaction domain 1A): treatment, IMP PMID:21900401
- AXIN2 (axin 2): IGI PMID:11940574
- BET1L (Bet1 golgi vesicular membrane trafficking protein like): disease progression, IEP PMID:28654152
- CD55 (CD55 molecule (Cromer blood group)): IEP PMID:11506079
- EBAG9 (estrogen receptor binding site associated antigen 9): IEP PMID:16112719
- FOXO3 (forkhead box O3): severity, IEP PMID:26045339
- GPX3 (glutathione peroxidase 3): ISO PMID:19426485
- IRF1 (interferon regulatory factor 1): ISO PMID:19075038
- KRAS (KRas proto-oncogene, GTPase): ISO PMID:10775052
- MAPK1 (mitogen-activated protein kinase 1): IEP PMID:14760076 | treatment, IDA PMID:23402905
- MAPK3 (mitogen-activated protein kinase 3): IEP PMID:14760076 | treatment, IDA PMID:23402905
- PDCD10 (programmed cell death 10): disease progression, IEP PMID:32186778
- PIK3R1 (phosphoinositide-3-kinase regulatory subunit 1): IAGP PMID:21478295
- PTEN (phosphatase and tensin homolog): ameliorates, ISO PMID:32843721
- PTGES (prostaglandin E synthase): IEP PMID:11592775
- RRM2 (ribonucleotide reductase regulatory subunit M2): ISO PMID:15942940
- TGFBR3 (transforming growth factor beta receptor 3): IEP PMID:15745937
- TP53 (tumor protein p53): IAGP PMID:1540970 | disease progression, IEP PMID:1540970
- TSG101 (tumor susceptibility 101): IDA PMID:10027311

Shown not to apply (1):
- JUN (Jun proto-oncogene, AP-1 transcription factor subunit): no association, IEP PMID:10684716

Further genes annotated to more specific terms (2):
BRCA2, MSH6

Disease: endometrial adenocarcinoma
An endometrial carcinoma that derives from epithelial cells of glandular origin.
Identifier: DOID:2870
Synonyms: adenocarcinoma of endometrium; adenocarcinoma of the endometrium; adenocarcinoma of uterus; EEC; endometrial adenoacanthoma; endometrial endometrioid adenocarcinoma
Parent terms: is a adenocarcinoma; is a Endometrioid Carcinomas
Child terms with annotated genes: endometrial serous adenocarcinoma (2)
